Set: peptide-N4-(N-acetyl-beta-glucosaminyl)asparagine amidase activity (GO:0000224)
Species: Caenorhabditis elegans
Database: WormEnrichr library GO Molecular Function 2018
Set type: genes annotated to a Gene Ontology molecular function

Genes (12):
- W04G5.4 (PAW domain-containing protein)
- C04E12.5 (PAW domain-containing protein)
- png-1 (Peptide-N(4)-(N-acetyl-beta-glucosaminyl)asparagine amidase)
- C17D12.3 (PAW domain-containing protein)
- Y50D4B.4 (PAW domain-containing protein)
- otpl-2 (Otopetrin-2)
- C04E12.4 (PAW domain-containing protein)
- F35F10.1 (PAW domain-containing protein)
- txt-11 (PAW domain-containing protein)
- W04G5.5 (PAW domain-containing protein)
- ZK1053.7 (pseudo)
- C17B7.5 (PAW domain-containing protein)
